GO term: uracil binding
Species: Homo sapiens
Database: Gene Ontology annotations
Description: Binding to uracil.
Identifier: GO:0002058
Parent terms: is a pyrimidine nucleobase binding
Aspect: molecular function
Evidence codes: IBA biological aspect of ancestor

Genes annotated directly (1):
- DPYD (dihydropyrimidine dehydrogenase): enables, IBA
